Organism: Mus musculus
Source: Mouse Genome Informatics, Mammalian Phenotype annotations of single-gene genotypes

Genes whose perturbation gives this phenotype (4):
- Shc1 (src homology 2 domain-containing transforming protein C1): Shc1<tm3Paw>/Shc1<tm7Paw> PMID:17626887; Shc1<tm3Paw>/Shc1<tm4Paw> PMID:17626887
- Nrg1 (neuregulin 1): Nrg1<tm4.1Cbm>/Nrg1<+> PMID:23792428
- Bace1 (beta-site APP cleaving enzyme 1): Bace1<tm1Psa>/Bace1<tm1Psa> PMID:23792428; Bace1<tm1Psa>/Bace1<+> PMID:23792428
- Ngfr (nerve growth factor receptor (TNFR superfamily, member 16)): Ngfr<tm1Jae>/Ngfr<tm1Jae> PMID:10188952

Further genes annotated to more specific terms (3):
- Runx3 (runt related transcription factor 3)
- Ntf3 (neurotrophin 3)
- Egr3 (early growth response 3)

Phenotype: decreased muscle spindle number
reduced number of the sensory organs in muscle that are involved in the stretch reflex
Identifier: MP:0008486
Synonyms: decreased Kuhne spindle number; decreased neuromuscular spindle number; reduced Kuhne spindle number; reduced muscle spindle number
Parent terms: is a abnormal muscle spindle morphology
Child terms with annotated genes: absent muscle spindles (3)
